# CHEMBL521527

Organism: Homo sapiens
Source: DSigDB
Evidence: Therapeutic Target Database

Inhibitor (4):
F10 F2 F3 KLKB1
